Gene list: ITM2B
Species: Homo sapiens
Database: Enrichr library BioPlex 2017
Set type: proteins that physically interact with the named protein or belong to its complex
Resource: http://bioplex.hms.harvard.edu/

Genes (13):
- UBR1 (ubiquitin protein ligase E3 component n-recognin 1)
- CHST12 (carbohydrate sulfotransferase 12)
- SEMA4F (ssemaphorin 4F)
- TGFBR3 (transforming growth factor beta receptor 3)
- AMIGO1 (adhesion molecule with Ig like domain 1)
- TMEM59L (transmembrane protein 59 like)
- FCGRT (Fc gamma receptor and transporter)
- SEMA6A (semaphorin 6A)
- LOC100507680
- BTN2A2 (butyrophilin subfamily 2 member A2)
- B4GALNT1 (beta-1,4-N-acetyl-galactosaminyltransferase 1)
- DCBLD2 (discoidin, CUB and LCCL domain containing 2)
- TMEM219 (transmembrane protein 219)
